cytoskeleton of presynaptic active zone
Drosophila melanogaster, Gene Ontology annotations

The specialized cytoskeletal matrix of the presynaptic active zone. It has specialized functions in organizing synaptic events such as immobilisation or translocation of synaptic vesicles, and assembling active zone components. It is believed to form a molecular scaffold that organizes neurotransmitter release sites.

Identifier: GO:0048788
Synonyms: active zone cytomatrix; pre-synaptic cytoskeletal matrix assembled at active zones; presynaptic cytomatrix assembled at active zones; presynaptic cytoskeletal matrix; presynaptic cytoskeletal matrix assembled at active zones
Parent terms: is a cortical cytoskeleton; is a presynaptic cytoskeleton; part of presynaptic active zone cytoplasmic component
Child terms with annotated genes: presynaptic density (1)
Aspect: cellular component
Evidence codes: IDA direct assay; IMP mutant phenotype

Genes annotated directly (8):
- brp (bruchpilot): located in, IDA PMID:19596851; IDA PMID:27998991
- Bsg (Basigin): located in, IDA PMID:17548512
- Fife (fife): located in, IDA PMID:27998991
- Git (G protein-coupled receptor kinase interacting ArfGAP): colocalizes with, IDA PMID:24882013
- Rbp (RIM-binding protein): located in, IDA PMID:22174254
- Rim (Rab3 interacting molecule): located in, IDA PMID:27998991
- stnB (stoned B): colocalizes with, IDA PMID:24882013
- Ten-a (Tenascin accessory): located in, IMP PMID:22426000
